propylthiouracil
Homo sapiens, DrugCentral

Targets (4):
- MPO (myeloperoxidase): pIC50 5.55; enzyme
- TPO (thyroid peroxidase): inhibitor; mechanism of action; pIC50 5.06; enzyme
- TAS2R38 (taste 2 receptor member 38): pEC50 5.7; gpcr
- DIO1 (iodothyronine deiodinase 1): inhibitor; mechanism of action; enzyme
